# protein localization to centrosome

Organism: Xenopus tropicalis
Source: Gene Ontology annotations
Aspect: biological process
Evidence codes: IBA biological aspect of ancestor; IEA electronic annotation; ISS sequence or structural similarity

A process in which a protein is transported to, or maintained at, the centrosome.

Genes annotated directly (7):
- pcm1 (pericentriolar material 1): acts upstream of or within, IEA | involved in, IBA
- stil (STIL, centriolar assembly protein): involved in, IBA
- cep78 (centrosomal protein 78kDa): acts upstream of or within, ISS
- c2cd3 (C2 calcium-dependent domain containing 3): acts upstream of or within, ISS | involved in, IBA
- ccdc14 (coiled-coil domain containing 14): involved in, IBA
- cep192 (centrosomal protein 192kDa): acts upstream of or within, IEA
- KIAA0753 (KIAA0753): involved in, IBA

Identifier: GO:0071539
Synonyms: protein localisation to centrosome
Parent terms: is a protein localization to microtubule organizing center
